# DYRK4 (dual specificity tyrosine phosphorylation regulated kinase 4)

Organism: Homo sapiens
Source: KEA3, STRING.bind library
Content: physical partners from STRING

Interacting proteins (10):
SUMO4, SUMO3, CNOT7, DYRK2, WDR33, RCN1, YME1L1, SUMO2, CDIPT, CNOT8
